glucan 1,6-alpha-glucosidase activity
Macaca mulatta, Gene Ontology annotations

Catalysis of the hydrolysis of (1->6)-alpha-D-glucosidic linkages in (1->6)-alpha-D-glucans and derived oligosaccharides.

Identifier: GO:0043896
Synonyms: glucan-1,6-alpha-glucosidase activity
Parent terms: is a alpha-glucosidase activity
Aspect: molecular function
Evidence codes: IEA electronic annotation

Genes annotated directly (1):
- GAA (alpha glucosidase): enables, IEA
